Organism: Mus musculus
Source: Alliance of Genome Resources curated wild-type expression
Aspect: anatomical structure
Further genes annotated only to more specific terms: 5435

Genes expressed here (5):
- Barhl1 (BarH like homeobox 1): (TS19, RNA in situ) PMID:16307728
- Fgf15 (fibroblast growth factor 15): (TS23, RNA in situ) PMID:11922976; (TS21, RNA in situ) PMID:11922976; 2 more
- Pax2 (paired box 2): (TS19, RNA in situ) PMID:8837770
- Pax3 (paired box 3): (TS19, RNA in situ) PMID:8837770
- Pax6 (paired box 6): (TS19, RNA in situ) PMID:8837770

Structure: alar plate
Identifier: EMAPA:38286
Parent terms: is a central nervous system
Child terms with annotated genes: hindbrain alar plate (5440)
